# HOXC8 (homeobox C8)

Organism: Homo sapiens
Source: ChEA3, Enrichr query co-occurrence library
Content: the 300 genes that most often appear with the factor in gene lists submitted for enrichment analysis

Co-occurring genes (299):
HOXC6 HOXC9 HOXC10 HOXC4 HOXA5 HOXC5 FOXC1 HOXB6 IGFBP5 HOXB7 HOXA10 AURKB HOXB5 HOXB9 TINAGL1 COL1A1 TGFBI HOXA9 HOXD8 HOXB8 DDR2 BHLHE40 COL3A1 HOXB3 CYP1B1
HOXB2 OSER1 HOXA7 DLEC1 THBS1 NCOA3 WNT5A CDKN1A TWIST1 PTP4A3 SIX1 IGFBP3 FST CCN1 HOXA3 TIMP3 PRRX1 IRX3 CDH11 NR2F2 EGR1 COL5A1 FOS CCN2 HMGA2
PXMP2 TBX15 SOX9 CXCL12 SERPINE1 SERPINB8 POSTN PITX1 COL1A2 PDGFRA ID3 HOXB4 HOXD10 FOXC2 LUM MEIS2 HOXD9 DCN SNAI2 PXDN HOXC11 LRIG1 IGFBP4 NR2F1 LOX
GATA3 CCND1 HOXA2 SFRP2 PITX2 TNC PRSS23 PPARG ADM COL5A2 MAFB EBF1 CXCL10 DPYSL2 TAGLN ACTA2 TBX2 NPRL3 CCND2 CCDC80 HOOK2 IGF2 EN1 CXXC1 MLF2
MGP EFEMP1 EDN1 MYC LPAR1 GDF15 MECOM FOXD1 LOXL2 HHAT PLPP3 EMP1 COL6A3 MSX1 ADAMTS1 THBS2 GAS1 TXNIP TGFBR3 CAV1 DKK1 HOOK1 PCDHB16 GSN POLR2D
RHOB CPA4 SHOX2 COL12A1 EBF2 TGFB2 JUN HTRA1 FBN2 MMP2 ATF3 LEF1 CEBPD ADAM12 PRNP PLAU HOXC13 GATA6 ZFHX3 TBX18 FHL2 BMP4 SERPINF1 SLIT2 NRP1
BGN TFAP2A KLF4 IGF1 DAB2 GATD3 GADD45B TBX3 ALDH1A3 CNTN1 SOX4 ANGPTL4 IGFBP2 SERPINE2 VIM TM4SF1 NFIX ZIC1 CRABP2 COL4A2 COL4A1 FOXA1 CSTB ONECUT2 MME
MYL9 ZFHX4 OSR2 LGALS1 LOXL1 PMEPA1 SGK1 INHBB NFIA MAF ETS1 COL6A1 SOX11 VCAN SVEP1 MEST NNMT PHLDA1 CD248 IRS1 VSIG2 SFRP1 ANXA1 SEMA3C EN2
CCL2 FZD2 EPAS1 KRT19 PLPPR3 H19 EGR2 INHBA DLX1 GPNMB FLNC HOXD11 PCOLCE2 DDIT4 PDGFRB AHNAK IGFBP6 FBN1 EBF3 ST3GAL1 FOXF1 ZEB2 IGFBP7 MEIS1 NFIB
SPARC ALDH1A2 GJA1 DUSP6 FN1 KLF6 RUNX1 MRTFA DHRS3 CYP26B1 HOXA11 EFNB2 ANKRD1 GATA2 COL6A2 HAS2 CCN4 EMX2 SOX2 S100A4 TENM4 COL2A1 COL8A1 COLEC12 ACKR3
LHX2 PCOLCE SLC7A5 SIM2 PTGS2 FBLN2 FADS1 KIF26B SMIM29 STC2 LTBP3 DSP BTG2 NUPR1 FGFR1 C1QTNF1 HOXA1 CEBPA AKAP12 FLRT2 MSX2 PGF IFIT3 FOSL2 BIRC5
MGLL SULF1 COL11A1 CACNA1A ASIC2 ISLR BCL6 BDNF ZBTB16 SLIT1 KRT18 RUNX2 HSPB8 EFNA2 TWIST2 CSF1 HAND2 PLAGL1 VGLL3 CDH2 CREB3L1 THBD CHEK2 HMOX1
